Organism: Canis lupus familiaris
Source: Gene Ontology annotations
Aspect: biological process
Evidence codes: IEA electronic annotation

Genes annotated directly (1):
- PHPT1 (phosphohistidine phosphatase 1): involved in, IEA

Further genes annotated to more specific terms (20):
ABLIM2, CDH13, ARHGEF7, ABLIM1, ITGB1, ABLIM3, PTPRO, S1PR1, DMTN, KIT, CCDC88A, SPEF1, WASF1, CARMIL1, PARVB, ARHGEF6, RHOD, SPATA13, MYO9B, WHAMM

GO term: lamellipodium organization
A process that is carried out at the cellular level which results in the assembly, arrangement of constituent parts, or disassembly of a lamellipodium. A lamellipodium is a thin sheetlike process extended by the leading edge of a crawling fibroblast; contains a dense meshwork of actin filaments.
Identifier: GO:0097581
Parent terms: is a plasma membrane bounded cell projection organization
Child terms with annotated genes: lamellipodium assembly (17); lamellipodium morphogenesis (3)
